Phenotype: regulation of autophagy
Species: Danio rerio
Database: ZFIN single-gene phenotypes, by affected structure or process
Description: Any process that modulates the frequency, rate or extent of autophagy. Autophagy is the process in which cells digest parts of their own cytoplasm.
Identifier: GO:0010506
Parent terms: is a regulation of catabolic process
Regulates: regulates autophagy
Aspect: biological process

Genes whose perturbation gives this phenotype (1):
- vps11 (VPS11 core subunit of CORVET and HOPS complexes): (disrupted) vps11<w66/w66> ZDB-PUB-130708-44
